# proteasome storage granule

Organism: Homo sapiens
Source: Gene Ontology annotations
Aspect: cellular component
Evidence codes: IBA biological aspect of ancestor; NAS non-traceable author statement

An aggregation of proteasome core protease (CP) and regulatory particle (RP) complexes that localizes in the cytoplasm as dot-like structures when cells are in a quiescent state.

Genes annotated directly (19):
- PSMA1 (proteasome 20S subunit alpha 1): located in, NAS PMID:31380390
- PSMA4 (proteasome 20S subunit alpha 4): located in, NAS PMID:31380390
- PSMA3 (proteasome 20S subunit alpha 3): located in, NAS PMID:31380390
- PSMB4 (proteasome 20S subunit beta 4): located in, NAS PMID:31380390
- PSMB5 (proteasome 20S subunit beta 5): located in, NAS PMID:31380390
- PSMD1 (proteasome 26S subunit, non-ATPase 1): is active in, IBA
- PSMB3 (proteasome 20S subunit beta 3): located in, NAS PMID:31380390
- PSMB7 (proteasome 20S subunit beta 7): located in, NAS PMID:31380390
- PSMB6 (proteasome 20S subunit beta 6): located in, NAS PMID:31380390
- PSMA5 (proteasome 20S subunit alpha 5): located in, NAS PMID:31380390
- PSME2 (proteasome activator subunit 2): located in, NAS PMID:31380390
- PSMD2 (proteasome 26S subunit ubiquitin receptor, non-ATPase 2): is active in, IBA
- PSMB2 (proteasome 20S subunit beta 2): located in, NAS PMID:31380390
- PSMA2 (proteasome 20S subunit alpha 2): located in, NAS PMID:31380390
- PSMA7 (proteasome 20S subunit alpha 7): located in, NAS PMID:31380390
- PSMA6 (proteasome 20S subunit alpha 6): located in, NAS PMID:31380390
- PSME3 (proteasome activator subunit 3): located in, NAS PMID:31380390
- PSMB1 (proteasome 20S subunit beta 1): located in, NAS PMID:31380390
- PSME1 (proteasome activator subunit 1): located in, NAS PMID:31380390

Complexes and other annotated entities (4):
- PA28-gamma double-capped 20S proteasome complex: located in, NAS PMID:31380390
- PA28-alphabeta single-capped 20S proteasome complex: located in, NAS PMID:31380390
- PA28-gamma single-capped 20S proteasome complex: located in, NAS PMID:31380390
- PA28-alphabeta double-capped 20S proteasome complex: located in, NAS PMID:31380390

Identifier: GO:0034515
Parent terms: is a intracellular membraneless organelle; part of cytoplasm
